Organism: Homo sapiens
Source: Probes & Drugs

Targets (6):
- MEN1 (menin 1): biochemical pActivity 4.9
- KMT2A (lysine methyltransferase 2A): biochemical pActivity 4.9
- MAPK1 (mitogen-activated protein kinase 1): biochemical pActivity 4.4
- LMNA (lamin A/C): biochemical pActivity 5.6
- ALDH1A1 (aldehyde dehydrogenase 1 family member A1): biochemical pActivity 6.65
- MAPT (microtubule associated protein tau): biochemical pActivity 4.55

Compound: PD233967
